Organism: Homo sapiens
Source: TISSUES (Jensen lab), knowledge channel; confidence from 1 to 5
Aspect: BrendaTissueOBO

Genes annotated directly: confidence 4, UniProtKB-RC (18):
- AKAP8L (A-kinase anchoring protein 8 like)
- APOBEC3G (apolipoprotein B mRNA editing enzyme catalytic subunit 3G)
- CCNT1 (cyclin T1)
- GIMAP4 (GTPase, IMAP family member 4)
- GLRX3 (glutaredoxin 3)
- ILF3 (interleukin enhancer binding factor 3)
- JAKMIP2 (janus kinase and microtubule interacting protein 2)
- LRR1 (leucine rich repeat protein 1)
- NPM1 (nucleophosmin 1)
- PCSK7 (proprotein convertase subtilisin/kexin type 7)
- SEPSECS (Sep (O-phosphoserine) tRNA:Sec (selenocysteine) tRNA synthase)
- SOCS1 (suppressor of cytokine signaling 1)
- SOCS2 (suppressor of cytokine signaling 2)
- SOCS3 (suppressor of cytokine signaling 3)
- TAOK3 (TAO kinase 3)
- TCF7 (transcription factor 7)
- WASF2 (WASP family member 2)
- ZNF593 (zinc finger protein 593)

Term: T-cell lymphoma cell
A disease in which certain cells of the lymph system (called T-lymphocytes) become cancerous.
Identifier: BTO:0001825
Parent terms: is a lymphoma cell
Child terms with annotated genes: Daltons lymphoma cell (18)
